Organism: Homo sapiens
Source: Enrichr library PFOCR Pathways 2023
Set type: genes read from a pathway figure of a published paper
Resource: https://pfocr.wikipathways.org/

Genes (15):
ATF2 BACH1 BRAF CDC42 EGF EGFR GRK2 GSK3B HIF1A MDM2 MMP1 MMP1A MYC RALA RALBP1

Set: PMC5438742 F2
Study: PMC5438742
